chemical synaptic transmission (GO:0007268)
Drosophila melanogaster, FlyEnrichr library GO Biological Process GeneRIF

Set type: genes linked to the term through PubMed papers that mention both

Genes (9):
Chc cmpy Dab gbb Pdf shakB Snap25 Syx1A Vha100-1
